Organism: Caenorhabditis elegans
Source: Gene Ontology annotations
Aspect: molecular function
Evidence codes: IEA electronic annotation; ISS sequence or structural similarity

Genes annotated directly (1):
- gad-3: enables, IEA; ISS; ISS PMID:24077178

GO term: aldehyde oxidase activity
Catalysis of the reaction: an aldehyde + O2 + H2O = a carboxylate + H2O2 + H+.
Identifier: GO:0004031
Parent terms: is a oxidoreductase activity, acting on the aldehyde or oxo group of donors, oxygen as acceptor
